# Vitamin D metabolism and pathway

Organism: Rattus norvegicus
Source: PANTHER Pathway, Enrichment Map gene sets
Note: members projected from human orthologs

Genes (5):
F13b Gc Rara Rxra Vdr

Identifier: P04396
